Kinase: CDK8 (cyclin dependent kinase 8)
Species: Homo sapiens
Database: KEA3, mentha library
Content: binding partners from mentha

Interacting proteins (208):
PRIM2, POLH, MED26, MED25, TAF6L, TADA2A, MED22, NSRP1, CCNT1, MGA, PAF1, HIVEP1, ZNF281, MED15, RIF1, CDC37, GET4, HSPA1A, BRD4, HNRNPF, PPP1R12A, AQR, PPIL2, RBM33, MYSM1,
CDK19, MSH2, SMAD2, H3C12, SRGAP1, WIZ, MBP, KIF4A, SEC13, MED7, MED10, RAD18, BUB1, DDX10, LAS1L, H3C13, KAT2A, MED12, POLA2, CREBBP, CELF1, SRRM1, SUGP2, NACC1, RBM28,
CTR9, SMC3, TAF1, CDK9, ESR1, MED9, NRIP1, MED1, FTSJ3, ESR2, PARP1, MED24, SMARCA2, ZNF830, HIF1A, RBM4, ELOB, AURKA, UBL4A, EHMT1, MED19, MED4, MED23, ELOA, MED18,
POLR1D, MCC, CDK11B, CDC16, MTBP, PPM1G, SREBF1, GTF3C3, GNL2, CDK16, GTF2E1, MED14, MBIP, HERC2, GCFC2, MED29, PES1, TCEA1, THRAP3, TAF9B, MED12L, SURF6, WDR77, TP53BP1, SMAD5,
THRA, MED13, POLR3C, PPP4R3A, CDH1, CCT2, SMARCB1, TADA3, LZIC, BRD8, MLH3, SMAD1, MEPCE, SUPT7L, PRMT5, MED17, MFAP1, EHMT2, RBM45, KPNA1, ZMYM4, WDR5, POLR2A, BRIP1, KRAS,
GTF2E2, HAT1, MED20, BCL6, PRIM1, GTF3C5, SMARCC2, RPA2, TOP1, YEATS2, SUZ12, MED30, ERBB2, MED21, POLR2C, ESF1, CCNC, MASTL, BCCIP, MED16, TP53, SMARCC1, TBX3, SKIC8, PNISR,
ISY1, WAC, CTDP1, GTF3C1, SMARCA4, ZSCAN21, CCND1, PCF11, LARP7, BMPR1A, MED8, TRRAP, SBNO1, MYC, PCID2, CDK8, GTF2F1, GPALPP1, MED11, SMAD3, WDHD1, CEBPB, PRKDC, BUD13, NUP205,
MDC1, GTF3C4, MED28, RNF40, NIPBL, KAT14, ZBTB35, GEMIN5, ZZZ3, HDGF, MED6, STK38, ARID4B, KAT2B, SMC1A, RNF20, DUT, SLC4A1AP, H3-5, MTA3, POLA1, XAB2, BRCA1, WWP1, MED13L,
MED27, FBXW7, WAPL, MNAT1, MED31, SEC16A, DENND4C, BAG6
